Organism: Mus musculus
Source: MSigDB 2026.2.Mm, GO biological process

Members (28):
Agt Agtr2 Atp12a Atp1a1 Atp1a2 Atp1a3 Atp1a4 Atp1b1 Atp1b2 Atp1b3 Atp4a Atp4b Chp1 Il1a Nr3c2 Scnn1a Scnn1b Scnn1g Sgk1 Slc12a2 Slc1a3 Slc8a1 Slc9a1 Slc9a3 Spp1
Tesc Tmprss3 Umod

Gene set: GOBP_INTRACELLULAR_SODIUM_ION_HOMEOSTASIS
intracellular sodium ion homeostasis
Exact source: GO:0006883
